Transcription factor: XBP1 (X-box binding protein 1)
Species: Homo sapiens
Database: ChEA3, ReMap ChIP-seq library
Content: genes near the strongest ChIP-seq peaks of the factor, merged over experiments

Putative targets (1452):
RPL7L1 BICRAL TBCC USP49 PEX39 TAF8 CCND3 LHFPL5 CLPS RNU1-88P ZNF584 RNU6-890P LINC02560 MED20 BYSL PPARD RNF225 CLPSL1 RN7SL748P MRPS10 CLPSL2 PRPH2 MIR4754 RPS5 NQO2
LINC01011 TRERF1 GUCA1B ZNF837 RNU6-761P NORAD TUBB2A PI16 STK38 MIR3925 ZFAND3 TOMM6 MALAT1 RN7SL285P SERPINB9P1 FRS3 PIM1 RNU6-643P MIR5690 BPHL ETV7 RN7SL502P KCTD20 PXT1 TBC1D22B
TMEM217 GCM2 SYCP2L TICAM1 RCN3 SERPINB9 TREM1 DDIT4 DDIT4-AS1 SERPINB6 LINC02525 PANDAR C6orf132 PLIN3 SLC37A3 RAB19 PTCRA FCGRT KLHL31 CDKN1A MIR612 MIR4645 ARMC12 OARD1 TULP1
SRF ID1 PRICKLE4 MIR3193 EEF1A1 CDK5RAP1 NCR2 GUCA1A RNA5SP207 DNAJC5 MHENCR TMPRSS9 GMEB2 MIR150 RN7SL121P C20orf203 MIR6886 GLO1 CEP43 RUFY1 RNU1-134P MIR3939 OGFRL1 LYRM4 FARS2
SNORD35B FKBP5 TMEM170B PPFIA1 RNU1-64P MAK CUL9 SRPK1 RPS11 ENPP4 PPP1R15A RPP40 CD109 ALDH5A1 GPLD1 KDM1B TPMT MIR548K NUB1 BRPF3 PLEKHA4 ZNF341 FAM50B RNA5SP248 SLC26A8
EIF3K GIPR MAP4K1 MAPK14 SERPINB1 IL17A TREML4 DNAH8 RN7SL569P CLIC5 SNORD35A ABCC10 SNORD34 C19orf53 SNORD33 SEMG1 METTL27 SNORD32A ARRDC2 DNAJB6 RN7SKP73 ADAMTS16 SPNS3 RN7SL836P TPD52L2
MIR642A PTK7 SSR1 EZH2 FAM217A TATDN2 RN7SL26P PGLS RPL13A RNU6-147P CTTN RNU6-45P EML2 SUN1 PSMG4 RNF8 HUS1B MIR941-2 GFOD1 UBR2 PXMP4 FANCE MIR6780B ARL2 ARL2-SNX15
BAK1 RNU6-743P LINC01273 TUBB2B MIR941-4 CPT1A MIR941-5 DEF6 STXBP1 MARCHF6 SLC27A1 EML2-AS1 GFOD1-AS1 GCLC RNU6-384P C5AR2 RNA5SP473 RPS10-NUDT3 MIR6879 RPS10 RNA5SP204 MIR4308 EDEM2 RN7SL827P FEM1A
YJU2 MIR330 TCP11 PYGL PEDS1 PEDS1-UBE2V1 USHBP1 SEMG2 ZSWIM4 ABHD16B ANKLE1 ZNF497 QPCTL SNRPD2 SRSF3 COX8A ANKRD16 BCAS4 ZNF132 FBH1 DNAJB1 MMP20 MIR639 LINC01564 MRI1
LINC01500 PRELID3B CNPY3 RHEB KIF3B ECI2 DHX34 SNTA1 ELOVL2 UPK1A-AS1 BORCS6 KCNQ5-AS1 NEAT1 MRPL34 NUDT3 SOX4 ELMO2 MIR23A SLC9A8 MIR27A MIR24-2 COX4I2 MRS2 EXOC2 ELOVL2-AS1
NXNL1 RAD23A RNU6ATAC9P RNU6-937P MIR7850 NHLRC1 RNY4 ZBTB46-AS1 CYP2E1 CCDC87 ZFR2 TULP2 CALR CCS NUCB1 MIR6515 PNPLA7 SLC44A2 NANOS3 TMEM107 AP1M2 NEURL2 RNA5SP247 MAPK13 HMGCLL1
DYNC2I1 LINC01754 MRPL41 PLTP KHDC1 CTSA SNAI1 SLA2 TMEM221 MEP1A MARCHF2 RNU6-411P UPK1A ERCC2 RREB1 SPATA25 NEDD9 ANXA2R RIPOR3 BABAM1 CILK1 SLC1A5 FARSA GADD45GIP1 POLA2
PRPF6 MROH1 SLC17A5 FTL RNF114 RN7SL273P MAD2L1BP CDKN2D PKNOX1 NIBAN3 BAX SNX15 GTPBP2 RNU6-263P ATP5F1E ATCAY RN7SL619P FSCN1 MIR4738 UNK MRPL21 IGHMBP2 TEX56P HM13 FARSA-AS1
ZSWIM1 SAMD10 EBI3 RNU4-66P IDI1 WDR37 SULT2B1 DLK2 ZBTB35 ADGRE5 GCH1 RAB22A MIR4279 SNORD118 H3-3B PCBD2 CMBL FBXL18 ARL4D OOEP-AS1 RSPH9 TECR MIR6076 DSP LDLR
HM13-AS1 RBM24 LINC00336 NCAPG2 ESYT2 RNU6-470P GSTA3 MIR5689 RNU4-23P ZBTB46 KRI1 TRMT112 PRDX5 MIR5695 ZMYND8 RNU6ATAC21P ZNF165 PPP6R3 OPA3 GPR4 SYCE2 YIF1B ARHGAP40 STMN3 VPS26C
NUCB1-AS1 C20orf181 RBM33 PTPRJ-AS1 TMEM270 RTEL1 BIRC5 FBXW9 KCNK6 HGH1 LINC02319 BATF2 JHY MIR3616 OFCC1 DHPS RNU1-136P PTPN1 ANKH RN7SL636P ESRRA SPATS1 KIAA1586 ZNF669 HSD17B3
RNU6-1137P PLAUR RN7SL811P CATSPERG RNU4-39P DAND5 GDI2 FERMT2 ACOT8 WFDC3 DNTTIP1 ZSWIM3 WFDC2 UBE2C RNU6-952P SNORD41 EFCAB8 SPAG4 TRAPPC9 TREML1 KHDC1L ITGB1 RRP36 IER2 STX10
RN7SL244P PTGDR MRPL2 RNU6ATAC38P SHD RN7SL678P HSD17B14 AFMID RNA5SP205 TK1 LINC01836 SNX21 RNA5SP487 TNNC2 RAB5IF DHDH ELP6 MIR589 FUT2 DUSP1 RBM14 RBM14-RBM4 RPTOR KHDC3L COMMD7
MYBL2 PROCR CBY3 MADCAM1 KLHDC3 ANKRD66 MEA1 SIK2 CANX ERGIC3 LINC02530 LINC00518 MIR636 ARCN1 MFSD11 METTL23 BIRC3 JMJD6 HCG11 AFDN-DT FGF19 SRSF2 CDH26 AFDN C19orf33
MIR5689HG IFT46 RNU6-502P RTEL1-TNFRSF6B DSCR9 SYT5 FBXO9 TAS2R38 HMGN4 SNORA71B JKAMP L3HYPDH HIVEP1 ZNF670-ZNF695 CFAP300 ZNF670 SNORA71A MAML1 PI3 FBXO32 ADGRF5 ZFAS1 RN7SL465P CNBD2 RAB11B-AS1
PLAAT2 POLR1G SBK2 PPP1R13L APLP2 RAB11B AMACR LRRC2 WDR83OS ZNFX1 KCTD14 RNA5SP201 CBR3-AS1 SFXN4 CRIPTO NDUFB7 KANK3 OPN5 LINC01841 COLGALT1 MIR4999 DDA1 TTC3-AS1 RN7SL554P ARRDC5
MYMX MIR30C2 STIP1 SNORA71C PACSIN1 UHRF1 B3GAT2 DPM1 RNA5SP373 MVB12A SMIM13 CD2AP BISPR BST2 ADNP CBFA2T2 MIR4282 MMP7 DENND10 ATP9A ADNP-AS1 GSTA4 MOCS3 SNORD12C LINC00910
ABHD8 CATSPERZ ASXL1 MAMSTR DDX39A MIR4747 BNIP5 ARFGEF2 PTPRJ RHEX DNAJC21 WFDC12 ATP6V0A4 TMEM213 RNU6-1255P ORAI2 RN7SL368P ZNF324B RN7SL208P S1PR4 RNU4-27P SCYL1 LSM10 TTPAL NIBAN2
FGD2 DDX43 MLIP-AS1 CHRAC1 TNPO2 CPNE1 RBM12 RN7SL403P GSAP DPH7 OOEP CUL7 ODAD1 ARHGDIA MDFI STMND1 RN7SKP83 SNHG17 TREML2 EEF1E1-BLOC1S5 EEF1E1 ZP3 RNU6-626P TGIF2-RAB5IF SNORA71D
GOLPH3 RNF144B DNAAF3 MIR181C CENPS EMP3 RN7SL847P MIR181D CENPS-CORT RNU6-911P MIR1303 RNU2-4P TM9SF4 TGIF2 DLGAP4-AS1 NOM1 NPR3 PPIL1 PSMC6 PLAAT3 YWHAG A1BG RN7SKP26 CINP TREM2
TECPR2 F2RL1 RN7SKP223 NNT-AS1 DEFB119 KLC4 SLC29A1 CNPY4 TAF6 SNORD12B PHF20 KIF13A HROB ZSCAN9 LINC00244 WDR83 LEFTY1 L2HGDH LINC02098 MAN2B1 RNA5SP535 RNY3 ACP5 SRD5A3-AS1 ADGRB3
FAM53A TEAD3 ZNF746 TMEM165 DMAC2L TSPAN10 KDM3A NNT RPS3 C7orf33 SNORD12 TRPC4AP RAB42 RNU6-919P ERO1A KIAA0319 CDKAL1 PPIC GALK1 P4HB ADGRE1 FLT3LG ERICD MIR30A LINC02897
LINC00885 RIPK1 CIMAP1D LINC00472 RN7SL197P AHCY TMX1 ZFAND2A C11orf24 DST MIR4637 AGO2 CSE1L-DT SNHG12 BEND6 RNU6-391P SCAND1 SNRNP48 BLTP3A ERVFRD-1 SNORD15A CCDC9 MIR548BA CUL5 GYS1
ASAP1-IT2 ZNF541 C20orf173 GTSF1L RNU6-710P RNY3P15 RUVBL2 CSE1L MISP3 DCDC2 RNU6-131P SNORA44 ZHX1 MIR1199 MCUR1 ASB16 SBK3 BAG2 NFYA LRRC2-AS1 VIPR2 DPPA5 MROH8 NINL RNU6-376P
RGL3 SNORA61 IRAK2 RPN2 EIF1AD NDUFA7 BANF1 KAAG1 SLC35G6 LINC00028 RNU6-975P ZC3HAV1L ZHX1-C8orf76 OTUB1 MBLAC1 CHKA NMT2 RPS28 NUP153 PTP4A1 CCDC194 TBC1D31 GALNT11 KXD1 SNORD99
ANKRD55 DERL1 UBE3C NAA40 ANGPTL4 MIR4651 COX6B1 SFT2D1 SAMD1 MIR4479 ZNF512B RN7SL596P TMEM101 CMTR1 PPP1R3D CUX1 WDR88 RNU2-71P RNU4-83P RN7SL672P RNU6-759P HEIH AURKB DOP1B KLRG2
ZKSCAN4 DNAAF11 VAMP2 ZNF250 LINC00847 RNY1 RNU2-23P SNORA63C GCDH RN7SKP271 GHET1 EPOR STK11 GID4 FKBP8 PGC FBXO46 KDM2A SAE1 TUBB1 ATPAF2 COL21A1 BTN1A1 ACTN4 KIAA2013
LINC01620 MCM7 SNX32 ACTB MTO1 PLA2G7 TBCD AP4M1 MIR1289-1 ZC3HAV1 ZC3H4 ZBTB44 MYO18A GIPC1 SAC3D1 ZNF217 GDF5 ZNF394 AARSD1 HMBS UBXN1 ZNF414 EPG5 C19orf38 TINAG
C6orf62 MTCH1 PFDN4 PANX1 C19orf67 LRRIQ4 CEP250 ICAM3 LRSAM1 GPR135 C6orf89 LTO1 LINC02121 H4C12 TMED1 RPL12 DNMT3B CHLSN FITM2 LINC02522 ST3GAL5 H2BC15 H2AC15 ST3GAL5-AS1 GDF15
PARK7 A1BG-AS1 IDI2 RNVU1-33 SNORD15B RN7SL170P UTS2R ABHD11 RPL26L1 NSD2 C11orf86 ZBTB4 WDR27 PRR18 MIR6738 SNHG11 POLR2A KDM4B RAVER1 LBHD1 C6orf120 PTGES3L SIN3B TRAF2 UQCC3
PTGES3L-AARSD1 TTLL2 RUNDC1 H4C11 HEXIM2 CARM1 LINC02061 MIR6741 SELL MIR1914 MEIOSIN NKAPL POR CST6 ZNF786 RELB PLAAT4 KLF1 PRKCSH TMEM63A WDR45B B4GALT5 TMEM44 PSTPIP2 PDXK
RNASET2 RAB44 GALNTL5 PGBD1 TSPAN16 MIR548O2 MAST3 H2BC14 STK40 RNU6-471P ATP5MC1 RNF32-DT H2AC14 H3C10 TNNI3 ODAD3 NAGS ABALON MIR647 GPATCH1 RNU6-1079P PYCR2 ABHD12 ENO1-AS1 NDRG3
PYY DCPS PSAP RNF32 ACTMAP PCIF1 SYT12 BAG3 BCL2L1 OTULIN ENO1 PCDHGA1 TNFSF14 SPC24 RNU7-22P IL12RB1 TRIM28 LINC02543 MTCL2 PPP2R5D TMCC3 DEFB121 ZSCAN26 SERINC3 RAD1
MIR6885 ZSCAN16 GRPEL1 TMIGD2 TEN1 AFG3L2 TEN1-CDK3 FSD1 IDI2-AS1 RN7SL525P SNORD14E ACOX1 BUD31 PKN1 SNORA71E RNA5SP203 UBE2V1 MIR7-3 BBC3 OR2B6 SNORD14D TAF5L MIA MIA-RAB4B URB2
PDAP1 SNORD14C MAP1LC3A PLOD1 MIR6790 SNRPA ARPC1B TRIR H2AC13 SNORA57 IQCN MGAT1 CEBPB PCDHGA2 TOP3A CSKMT UBLCP1 SMCR8 H2BC13 LRP5 C11orf98 MIR3189 ZNF517 ZNF318 CORT
RNU4-40P MIR6812 BRIX1 MRPL4 RXFP4 SEC24D UBN2 GPR83 RNU6-1304P MCM3 DNPH1 PALM3 DAGLB ICAM1 OXR1 LRRC34 P3H4 ZNF451 HNRNPM KDELR2 LINC02223 FKBP10 H2AX ZBTB45 RPL10A
RN7SL778P FOXF2-DT LINC02149 GTF2F1 ZKSCAN5 WRAP53 RNY4P37 MIR1302-5 PTGER2 HSPA8 H2BC11 ZNF367 MIR1825 BICDL3P LYST PEX6 H2AC11 RNU1-80P SLC5A5 RNU6-314P KIF6 RNU1-94P TUBB4A NANOS2 ZFP64
SNORA60 ZNF184 PNPLA1 PRKACA SNORA65 EIF1 CNOT8 UQCRHL RPS14 CBLC RNU6-1113P PSMB6 RAB4B TRNAU1AP RAB4B-EGLN2 PSPN GLMP RAB23 RNU6-993P GAST NFKBID SLC17A4 RNU6-1064P MIR6807 CCDC88B
TP53 SPTAN1 GIMAP7 CEBPB-AS1 KIAA1755 RNU6-464P UBA52 MIR106B AK1 HCST DNASE2 CHMP2A ODF2 WDR53 HOMER3 MIR7-3HG MIR1238 NLRX1 FBXO45 NT5C3B UGT3A2 MIR93 PITRM1 HMGA1 STMP1
KLHL10 LINC01626 TMEM14B GLTPD2 MIR548H1 MIR25 SBNO2 ZDHHC12 MIR378H PTK2 NIN VDAC1 RNA5SP208 CFAP251 ARRDC1 HOMER3-AS1 LETM1 SRSF6 RNU6-754P PIGT RHOD PLVAP GET3 IP6K2 TALDO1
CYP39A1 SLC25A27 TMEM143 PKIG TPGS1 RPL36 JUND BTBD9-AS1 RPL8 ADIG THRSP ZMYND19 RNU7-170P PHACTR1 CCL28 RNU6-1316P CRELD1 SNORA28 RN7SL440P MYLIP HSD11B1L ALKBH7 SWSAP1 SYNGR4 IL15RA
MICOS13 RNU6-378P ZNF77 PCDHGA3 RNU7-140P MIR6850 MTOR RHPN2 NT5M B3GNT3 KHDC4 DNM2 MIR3188 GADD45B MIR638 PRRG2 TAF7 VHLL MIR6728 FAXDC2 RNU5E-4P LMBRD1 MIR3190 CCL25 RNU6-790P
RN7SL265P BACE1 RNU6-429P ZNF777 TJP2 BRI3 GPATCH3 ODF2-AS1 STK17A TECPR1 HSPB1 NUDC VMO1 ALDH1L2 RTF2 ADGRF1 NELFCD BBS1 NMT1 TBL2 LRRN4CL RN7SL851P SLC25A19 RN7SKP52 RN7SL107P
RN7SKP280 TIMM13 RN7SL156P RNU6-304P MTMR12 TNFSF9 RNA5SP483 IK IL27RA RN7SL754P NDUFA2 RNU6-1154P MIR3655 RN7SKP33 ID4 BLOC1S5 SWAP70 BLOC1S5-TXNDC5 PROSER2 PCDHGA9 RNF103 UCKL1-AS1 DSN1 RN7SKP54 FAM217B
CDC5L SYVN1 PSMD9 FAM8A1 CHMP1B DEFB124 CHMP1B-AS1 MACROD1 SYCP2 ZDHHC19 UCKL1 MXRA7 PVT1 TOMM40 ATP6V0A2 RNU6-1160P HSD17B1 SLC51A TUBB6 RN7SKP256 RNU6ATAC30P PCDHGB5 TMCO6 TNFRSF9 RNU7-174P
SERPINE1 CD320 MIR7155 MIR4708 LRP3 RN7SL634P GOLGA2 TYK2 CLEC2L RNU6-193P PKHD1 MIR6793 RNU2-62P MAPRE1 UBE2M FMC1-LUC7L2 LINC01063 DDX25 PCDHGB6 HSP90AB1 H4C2 RNU6-1251P CEP164 ETV2 MZF1-AS1
LINC02142 PUS3 RALGAPB CLIP2 GNA15 CCDC175 TOR1B JUP COPS6 RNU5E-1 RN7SKP50 MIR378G OSMR FOSL1 OSMR-DT LINC00605 SVOPL LUC7L2 SPHAR LINC00334 TEX19 DENR FRMD6-AS1 RFC2 HNRNPH1
TCTN2 C2CD2L FADD PTBP1 ZNF212 H3C2 MIR4748 SH2D3A ZNF76 PDE4C MGST3 SAA2 SAA2-SAA4 RRP12 TAS2R41 RNU6-828P RNA5SP333 FBXL12 PARP12 LINC01524 UBL5 CDON H1-2 PC FOXF2
PGAM1 C5AR1 RNA5SP177 CAMP DDB2 NADK2 SWI5 H2AC4 VAV1 ENTREP1 MIR7111 H4C9 ANKRD61 RAI14 KMT5B RNU6-869P RICTOR MAF1 ENPP5 FMC1 MIR6720 MSANTD4 TIRAP CGAS H2AC6
MIR1204 MIR554 S100Z ANGPTL8 SPINDOC LINC02063 H2BC4 ZNF507 SCUBE3 RNU6-625P FAM167B REM1 COPS3 BRD9 SLBP ZC3H12C ING1 MRPS25 LINCMD1 PCDHGA10 TRIP13 MIR4672 NTAQ1 NAGLU CARS2
PCDHGB1 ZNF335 RN7SL750P TMEM79 KCTD2 KCNK4 PAXIP1 RLN3 BCAS1 ANKRD24 PPP1R35 MMP24 SHFL SPATA31J1 SMG5 MYPOP INAFM1 ANAPC11 CD14 RNU7-14P SAA4 RNU6-968P SIRT6 FLNB RN7SL560P
ATAD2 GNMT RNA5SP442 USP28 EIF3A GPN2 ARMC7 NR2F6 MYC MPC1 TM4SF5 C3orf62 PAXIP1-DT TIPE1 USP32 DCAKD RNU6-362P RN7SKP232 NFRKB WDR97 RN7SL237P TBPL2 CGRRF1 H3C3 H3C1
ADGRF2P POFUT1 TP53TG5 SHARPIN FNBP4 SLC22A9 PLAGL2 DENND1C H4C1 FNBP1L TYROBP SDE2 DOCK6 SLC25A25 NAIF1 RN7SL689P SSR2 H1-1 PRIM2 MANBAL ROMO1 CTSZ FDX2 QTRT1 TFAP2A
ATP5PD RNU6-1146P
